Organism: Homo sapiens
Source: TISSUES (Jensen lab), knowledge channel; confidence from 1 to 5
Aspect: BrendaTissueOBO

Genes annotated directly: confidence 4, UniProtKB-RC (2310):
AAGAB, AAK1, AATF, ABCC1, ABCC4, ABHD17A, ABL1, ABL2, ABLIM1, ABRAXAS1, ABRAXAS2, ACAA1, ACACA, ACAP2, ACBD3, ACBD5, ACD, ACIN1, ACLY, ADA, ADAM10, ADAMTS18, ADAR, ADARB1, ADD1,
ADD3, ADGRE5, ADGRL1, ADI1, ADNP, AEBP2, AFDN, AFF1, AFF2, AFF4, AFTPH, AGAP2, AGFG1, AGTPBP1, AHCTF1, AHNAK, AIDA, AKAP1, AKAP11, AKAP13, AKAP8, AKAP9, AKIRIN2, AKNA, AKT1S1,
AKT2, ALB, ALCAM, ALDOA, ALKBH5, ALS2, ALYREF, AMBRA1, AMPD2, AMPD3, ANAPC1, ANAPC2, ANAPC4, ANAPC5, ANKHD1, ANKLE2, ANKRD11, ANKRD13D, ANKRD17, ANKRD27, ANKS1A, ANKS6, ANLN, ANTXR1, ANTXR2,
ANXA6, AP1AR, AP2A1, AP3B2, APBB1IP, APBB2, APC, APEH, ARAF, ARAP1, ARFGAP1, ARFGAP2, ARFGAP3, ARFGEF1, ARFGEF2, ARFIP1, ARHGAP11A, ARHGAP12, ARHGAP15, ARHGAP17, ARHGAP19, ARHGAP25, ARHGAP30, ARHGAP32, ARHGAP35,
ARHGAP39, ARHGAP4, ARHGAP45, ARHGAP5, ARHGAP9, ARHGDIB, ARHGEF1, ARHGEF11, ARHGEF12, ARHGEF16, ARHGEF2, ARHGEF26, ARHGEF6, ARHGEF7, ARID1A, ARID1B, ARID3A, ARID3B, ARID4A, ARID4B, ARL6IP4, ARMC1, ARMC10, ARMCX3, ARPC1B,
ARPC3, ARPP21, ARSK, ARVCF, ASF1A, ASMTL, ASPM, ASXL1, ASXL2, ATAD2, ATAD5, ATF1, ATF2, ATF4, ATF7IP, ATG3, ATG4B, ATG7, ATL2, ATP11B, ATP11C, ATP13A3, ATP1A1, ATP1B1, ATP2A2,
ATP2A3, ATP5F1A, ATP5F1B, ATP5IF1, ATP5ME, ATP7A, ATP8A1, ATRIP, ATRX, ATXN2, ATXN2L, ATXN7L3, AUTS2, B4DMQ9_HUMAN, B4DQ47_HUMAN, B7Z8C9_HUMAN, BABAM1, BAD, BAG4, BAHD1, BAP1, BARD1, BATF3, BAZ1A, BAZ2A,
BBX, BCAR3, BCAS3, BCCIP, BCL11A, BCL11B, BCL2L11, BCL2L2, BCL2L2-PABPN1, BCL7C, BCLAF1, BCOR, BCR, BET1L, BICD2, BIN1, BIN2, BIRC2, BLM, BLOC1S3, BLTP3A, BLVRA, BMP2K, BNIP2, BOD1L1,
BOK, BOP1, BORA, BPIFB6, BPTF, BRAF, BRAT1, BRCA1, BRD1, BRD3, BRD8, BRD9, BRF1, BRIP1, BRME1, BRPF1, BRPF3, BRSK2, BRWD1, BSG, BST2, BTN2A1, BTN3A2, BTN3A3, BUB1,
BUD13, BYSL, BZW1, BZW2, C19orf47, C1orf174, C1orf198, C1orf35, C1QBP, C2CD2L, C2CD5, C9orf78, CAAP1, CABLES2, CACNA1I, CACNA2D2, CACYBP, CAD, CADM1, CALM1, CALM2, CALM3, CAMK2D, CAMK4, CAMSAP1,
CAMSAP2, CANX, CAP1, CAPG, CAPN7, CARD11, CARMIL1, CARMIL2, CASC3, CASKIN2, CBFA2T2, CBFA2T3, CBL, CBLL1, CBX5, CBX8, CCAR2, CCDC120, CCDC137, CCDC14, CCDC25, CCDC28B, CCDC6, CCDC61, CCDC86,
CCDC88A, CCDC88B, CCDC88C, CCDC9, CCDC97, CCND3, CCNE2, CCNH, CCNL1, CCNL2, CCNT2, CCNYL1, CCT3, CCT8, CD109, CD1B, CD1C, CD1D, CD207, CD226, CD247, CD28, CD2AP, CD38, CD3D,
CD3E, CD3G, CD44, CD47, CD48, CD5, CD7, CD82, CD83, CD96, CDC16, CDC23, CDC25B, CDC27, CDC37L1, CDC40, CDC42EP4, CDC50A, CDC5L, CDCA2, CDCA3, CDCA5, CDCA7L, CDCA8, CDK1,
CDK11B, CDK12, CDK13, CDK17, CDK2, CDK5RAP2, CDK6, CDK7, CDKN2AIP, CDR2, CDS2, CDT1, CDV3, CEBPZ, CENPC, CENPF, CENPT, CENPU, CENPV, CEP131, CEP162, CEP170, CEP170B, CEP250, CEP43,
CEP55, CEP72, CEP76, CEP89, CERT1, CFAP44, CFL1, CGN, CHAF1A, CHAF1B, CHAMP1, CHCHD3, CHD1, CHD3, CHD4, CHD7, CHD8, CHD9, CHEK1, CHERP, CHMP3, CHMP7, CHRNA1, CHTF18, CHTF8,
CIAPIN1, CIC, CIRBP, CIRSR, CIT, CIZ1, CKAP2, CKAP5, CLASP1, CLASP2, CLASRP, CLCN7, CLDN12, CLDN15, CLDND1, CLINT1, CLIP1, CLK3, CLMN, CLN3, CLN6, CLNS1A, CLPP, CLPX, CLSPN,
CLTC, CLUH, CNKSR2, CNNM3, CNOT12, CNOT2, CNOT4, CNTN6, CNTNAP2, COASY, COG3, COG6, COIL, COL6A2, COPA, COPB2, COPS7B, CORO1A, COX6C, CPD, CPEB1, CPSF1, CPSF2, CPSF4, CPSF6,
CPSF7, CR2, CRAMP1, CREB1, CREBBP, CRIP2, CRKL, CRTC1, CRTC2, CRTC3, CRYBG1, CSNK1D, CSNK1E, CSNK1G2, CSPP1, CSRP1, CSTF2, CSTF2T, CSTF3, CTCF, CTDSPL2, CTIF, CTNNA1, CTNNB1, CTPS1,
CTR9, CTTN, CTU2, CUL4B, CUX1, CWF19L2, CYB561D2, CYBRD1, DAGLB, DBF4, DBN1, DBNL, DCAF1, DCAF10, DCAF5, DCAF6, DCAF8, DCLRE1C, DCP1B, DCP2, DCTN1, DCTN2, DDB2, DDI2, DDX10,
DDX20, DDX21, DDX24, DDX41, DDX42, DDX46, DDX51, DDX54, DDX55, DDX59, DEF6, DENND1A, DENND1B, DENND4A, DENND4C, DENR, DEPDC1B, DGCR8, DHCR7, DHX30, DHX34, DHX36, DIAPH1, DIDO1, DIP2B,
DKC1, DKFZP686D09174.1-001, DLG1, DLST, DMAP1, DMTN, DMXL2, DNAAF2, DNAJA1, DNAJA2, DNAJC1, DNAJC17, DNAJC2, DNAJC21, DNAJC5, DNAJC8, DNAJC9, DNM1L, DNM2, DNMT1, DNPH1, DNTTIP1, DNTTIP2, DOCK10, DOCK11,
DOCK2, DOCK4, DOCK5, DOCK7, DOK1, DOK2, DOT1L, DPF2, DPH2, DSG2, DSN1, DSP, DTD1, DTL, DTNBP1, DUS3L, DVL2, DYNC1H1, DYNC1I1, DYNC1I2, DYNC1LI1, DYRK1A, E2F1, E4F1, EAF2,
EAPP, EBAG9, ECE1, ECT2, EDC3, EDC4, EEF1B2, EEF1D, EEF2K, EFHD2, EGR1, EGR2, EHBP1, EHBP1L1, EHD1, EI24, EIF2A, EIF2AK2, EIF2B4, EIF2B5, EIF2S1, EIF2S2, EIF3A, EIF3B, EIF3D,
EIF3F, EIF3G, EIF3J, EIF4B, EIF4EBP1, EIF4EBP2, EIF4ENIF1, EIF4G1, EIF4G2, EIF4G3, EIF5, EIF5B, EIF6, ELAVL1, ELF1, ELF2, ELF4, ELK1, ELK4, ELMO1, ELOA, ELP3, EMB, EMC1, EMD,
EME1, EML3, EML4, EMSY, ENC1, ENGASE, ENO1, ENPP1, EOMES, EP300, EP400, EPB41, EPB41L2, EPB41L5, EPN1, EPRS1, EPS15, EPS15L1, ERBIN, ERC1, ERCC6L, ERF, ERI1, ESF1, ESPL1,
ESYT1, ESYT2, ETS1, ETV3, ETV6, EVI2B, EVL, EXOC1, EXOC4, EXOSC2, EXOSC9, EZH2, F5, F8WCA3_HUMAN, FADD, FAF1, FAM114A2, FAM120A, FAM133B, FAM13A, FAM169A, FAM171A2, FAM234A, FAM234B, FAM76B,
FAM8A1, FANCE, FARP2, FAT1, FBRSL1, FBXO38, FBXO4, FBXW9, FCHO1, FEN1, FERMT2, FERMT3, FGD3, FIP1L1, FKBP10, FKBP15, FKBP5, FLI1, FLII, FLNA, FLNB, FLVCR1, FMNL1, FNBP1, FNBP4,
FNIP1, FNIP2, FOS, FOXC1, FOXJ2, FOXJ3, FOXK2, FOXN3, FOXO3, FRA10AC1, FRAS1, FRMPD4, FRY, FRYL, FTSJ3, FUBP1, FUBP3, FUNDC1, FUNDC2, FUS, FXR1, FXR2, FYB1, FZR1, G3BP1,
G3BP2, GAB2, GAK, GALNT5, GAPDH, GAPVD1, GAS2L1, GAS7, GATA3, GATAD2A, GATAD2B, GBF1, GBP1, GCFC2, GCH1, GCN1, GCSAM, GFPT1, GGA1, GGA2, GGT1, GIGYF1, GIGYF2, GIMAP5, GINS2,
GIT1, GIT2, GLCCI1, GLE1, GMEB2, GMIP, GMPS, GNL3, GOLGA4, GOLGA5, GOLGA8A, GOLGA8B, GOLGB1, GOPC, GORASP1, GORASP2, GPATCH2, GPATCH8, GPBP1L1, GPHN, GPI, GPKOW, GPS1, GPSM1, GPSM3,
GRAMD1A, GRAP2, GRB10, GRB2, GRIPAP1, GRK6, GRSF1, GSDMD, GSDME, GSK3A, GSK3B, GTF2B, GTF2F1, GTF2I, GTF3C1, GTF3C2, GTF3C3, GTF3C4, GTPBP1, GTPBP4, GTSE1, GYPC, GYS1, GZMH, H1-10,
H1-5, H3-3A, H3-3B, H4C1, H4C11, H4C12, H4C13, H4C14, H4C15, H4C16, H4C2, H4C3, H4C4, H4C5, H4C6, H4C8, H4C9, HACD3, HASPIN, HAUS6, HBS1L, HCFC1, HCLS1, HDAC1, HDAC2,
HDAC3, HDAC4, HDAC7, HDAC9, HDGF, HDLBP, HEATR6, HEBP2, HECA, HECTD4, HELB, HELZ, HERC1, HERC2, HEXIM1, HIPK1, HIRA, HIRIP3, HIVEP1, HIVEP2, HJURP, HLTF, HMBOX1, HMG20A, HMGA1,
HMGCS1, HMGN1, HMGXB4, HNRNPA1, HNRNPA2B1, HNRNPA3, HNRNPC, HNRNPD, HNRNPDL, HNRNPH1, HNRNPH2, HNRNPH3, HNRNPK, HNRNPM, HNRNPU, HNRNPUL1, HOMEZ, HP1BP3, HPS4, HPS5, HRNR, HSD17B4, HSF1, HSP90AA1, HSPA14,
HSPA4, HSPA8, HSPD1, HTATSF1, HTT, HUWE1, HYOU1, IBTK, ICAM1, ICAM2, ICAM3, ICAM5, ICE1, ICE2, IFI16, IFNAR1, IFT140, IFT38, IGF2BP2, IGF2BP3, IGF2R, IGSF8, IKBKB, IKZF1, IKZF2,
IL1RAP, IL2RG, ILF3, ILRUN, IMPA1, INCENP, INF2, ING5, INO80, INPP4A, INPP5F, INSR, INTS1, INTS10, IPO5, IPO8, IQCE, IQGAP2, IQSEC1, IRAK4, IRF2BP1, IRF2BP2, IRF2BPL, IRS1, ISL2,
ITGA2, ITGA4, ITGA5, ITGAL, ITGAV, ITGB1, ITGB2, ITK, ITPKB, ITPR3, ITPRID2, ITSN1, ITSN2, IVNS1ABP, IWS1, JADE1, JADE3, JAK3, JAKMIP1, JAM3, JMJD1C, JPT1, JPT2, JUN, JUNB,
JUND, KANK1, KANSL1, KANSL3, KAT5, KAT6A, KAT7, KCNAB2, KCNH2, KCTD12, KCTD7, KDM1A, KDM2A, KDM2B, KDM3B, KDM4B, KDM5A, KDM5C, KDM6A, KHDC4, KHDRBS1, KHSRP, KIDINS220, KIF13B, KIF1B,
KIF1C, KIF21A, KIF21B, KIF22, KIF23, KIF2A, KIF2C, KIRREL1, KISS1, KLC1, KLC2, KLC3, KLC4, KLF12, KLF16, KMT2A, KMT2D, KMT5C, KNL1, KPNA1, KPNA2, KPNA3, KPNA4, KRI1, KRT1,
KSR1, KTI12, L3MBTL3, LAMA5, LAMTOR1, LARP1, LARP1B, LARP4, LARP4B, LARP7, LAS1L, LASP1, LAT, LATS1, LAX1, LCK, LCP1, LCP2, LDB1, LDHA, LDHB, LEF1, LEMD3, LEO1, LIG1,
LIG3, LIMA1, LIMD1, LIN37, LIN9, LIPE, LMNB1, LMNB2, LMO7, LMTK2, LNPEP, LNPK, LPIN1, LPP, LPXN, LRBA, LRCH3, LRCH4, LRFN1, LRRC47, LRRFIP1, LRRFIP2, LRWD1, LSAMP, LSM14A,
LSP1, LTV1, LUC7L, LUC7L3, LY9, LZTS1, MACF1, MACO1, MACROH2A1, MADD, MAF1, MAFK, MAML1, MANF, MAP1A, MAP1S, MAP2K2, MAP3K10, MAP3K11, MAP3K12, MAP3K2, MAP3K3, MAP3K4, MAP3K7, MAP4,
MAP4K1, MAP4K2, MAP4K4, MAP7D1, MAP7D3, MAP9, MAPK1, MAPK14, MAPK3, MAPK6, MAPKAPK5, MAPT, MARCKSL1, MARF1, MARK3, MAST2, MAST3, MAT2B, MATK, MATR3, MAVS, MBD1, MBD2, MBD3, MBP,
MCC, MCM10, MCM2, MCM3, MCM3AP, MCM4, MCM6, MCM7, MCRS1, MDM2, MDN1, MDP1, MECOM, MECP2, MED1, MED12, MED13, MED13L, MED14, MED24, MED4, MELK, MEN1, MEPCE, METTL2B,
METTL3, MEX3B, MFAP1, MFF, MFSD6, MGA, MICAL1, MICAL3, MICALL1, MIDEAS, MIER1, MIER3, MIGA2, MINK1, MIOS, MIS18BP1, MKI67, MKNK2, MLH1, MLKL, MLL4_HUMAN, MLLT10, MLLT3, MLLT6, MMACHC,
MOCS2, MON1A, MORC2, MORC3, MPHOSPH10, MPHOSPH6, MPHOSPH8, MPHOSPH9, MPP2, MPRIP, MPZL1, MRE11, MRGBP, MRPS16, MRTFA, MRTFB, MSL3, MSN, MT-ND2, MTA1, MTA2, MTBP, MTCL1, MTDH, MTFR1L,
MTMR14, MTMR2, MTMR3, MTMR9, MTRES1, MTSS2, MTUS1, MUS81, MVB12A, MYADM, MYBBP1A, MYBL2, MYCBP2, MYDGF, MYEF2, MYH10, MYH9, MYNN, MYO18A, MYO18B, MYO5A, MYO9B, MYSM1, MZT2B, N4BP1,
N4BP2, NAA15, NAB2, NACA, NACA2, NACC1, NADK, NAGK, NAP1L1, NAP1L4, NARS1, NASP, NBAS, NBEAL2, NBN, NCAPD2, NCAPD3, NCAPG, NCAPH, NCAPH2, NCBP1, NCBP2, NCK1, NCK2, NCOA2,
NCOA3, NCOA5, NCOA7, NCOR1, NCOR2, NCSTN, NDC1, NDRG1, NDRG2, NDRG3, NDUFAB1, NDUFB2, NDUFS3, NDUFV3, NECTIN1, NEDD1, NEDD4, NEDD4L, NEDD9, NEK4, NEK7, NEK9, NELFA, NELFB, NELFE,
NEMF, NEO1, NET1, NF1, NFATC2, NFATC2IP, NFATC4, NFIA, NFIC, NFIL3, NFIX, NFKB1, NFRKB, NHERF1, NIBAN2, NIFK, NIN, NIPAL3, NIPBL, NISCH, NKAP, NKTR, NLK, NMD3, NOA1,
NOAZFP, NOB1, NOC2L, NOC3L, NOL8, NOL9, NOLC1, NONO, NOP14, NOP2, NOP56, NOP58, NPHP3, NPM1, NPTN, NR2C2, NR3C1, NRBP1, NRDC, NSD2, NSFL1C, NSL1, NSMCE2, NSRP1, NSUN2,
NT5C, NT5E, NTRK1, NUCB2, NUCKS1, NUCLEOLIN, NUFIP2, NUMA1, NUMB, NUP107, NUP133, NUP153, NUP160, NUP188, NUP205, NUP210, NUP214, NUP35, NUP50, NUP62, NUP88, NUP93, NUP98, NUSAP1, OBI1,
OCIAD1, ODF2, OGA, OGFR, OIP5, OSBP, OSBPL11, OSBPL3, OSBPL8, OSTF1, OSTM1, OTUD4, OTUD5, OXR1, OXSR1, P2RY11, P2RY8, PA2G4, PABPN1, PACC1, PACS1, PACSIN3, PAG1, PAGR1, PAICS,
PAK1, PAK2, PAK4, PALB2, PALLD, PANK1, PANK2, PANK4, PAPOLA, PAPOLG, PARD3, PARD6A, PARG, PARN, PARP1, PASK, PATL1, PAX2, PAX5, PAXBP1, PBRM1, PCBP1, PCBP2, PCF11, PCIF1,
PCM1, PCNT, PCYT1A, PDAP1, PDCD11, PDCD4, PDCD5, PDE11A, PDE12, PDE4A, PDE7B, PDIA3, PDIA6, PDLIM1, PDLIM2, PDPK1, PDS5A, PDS5B, PDZD7, PDZD8, PEBP1, PELO, PER1, PEX1, PFAS,
PFKFB2, PFKFB3, PFKP, PFN1, PGAM1, PGK2, PGM1, PGM3, PGRMC1, PGRMC2, PHACTR4, PHC1, PHC2, PHC3, PHF10, PHF12, PHF14, PHF2, PHF20, PHF21A, PHF23, PHF3, PHF6, PHF8, PHIP,
PHKA1, PHKA2, PHLDB2, PHRF1, PI4K2A, PI4K2B, PI4KA, PI4KB, PIAS1, PIEZO1, PIK3C2A, PIK3R1, PIK3R2, PIKFYVE, PINX1, PIP4P2, PJA1, PJA2, PKM, PKN1, PKN2, PKP4, PLCG1, PLCG2, PLCL2,
PLEC, PLEKHA1, PLEKHA5, PLEKHA7, PLXNA1, PLXNB1, PLXNB2, PML, PMPCB, PNISR, PNKP, PNN, POC5, POGZ, POLA1, POLA2, POLDIP3, POLM, POLR1A, POLR1G, POLR2A, POLR3E, POM121C, PON3, POP1,
POU3F2, PPA2, PPAN, PPFIA1, PPFIA3, PPFIBP1, PPFIBP2, PPIA, PPID, PPIG, PPIL4, PPIP5K2, PPM1A, PPM1D, PPM1G, PPME1, PPP1R12A, PPP1R12C, PPP1R13L, PPP1R14B, PPP1R2, PPP1R35, PPP2R5E, PPP4R2, PPP4R3A,
PPP6R1, PPP6R2, PPP6R3, PRCC, PRDM10, PRDX4, PRIMPOL, PRKAA1, PRKAB1, PRKACA, PRKACB, PRKAR1A, PRKAR1B, PRKAR2A, PRKAR2B, PRKCA, PRKCD, PRKCI, PRKCQ, PRKD2, PRKDC, PRMT3, PRNP, PROM2, PRP4K,
PRPF38A, PRPF40A, PRPF6, PRPSAP2, PRR11, PRR12, PRRC2B, PRRC2C, PSD4, PSEN1, PSIP1, PSMA2, PSMA3, PSMA5, PSMC1, PSMC4, PSMD1, PSMD14, PSMD2, PSME3, PSMF1, PSRC1, PTGES3, PTK7, PTMA,
PTPN11, PTPN18, PTPN23, PTPN6, PTPN7, PTPRA, PTPRB, PTPRC, PTPRCAP, PTPRE, PTPRF, PTPRK, PTPRS, PTPRU, PUM1, PUM2, PURA, PURB, PUS7, PUSL1, PWP1, PWP2, PXK, PXN, QRICH1,
R3HDM1, R3HDM2, RAB11FIP1, RAB11FIP5, RAB1A, RAB3GAP1, RAB3IP, RAB8B, RABEP1, RABGEF1, RABL6, RACGAP1, RAD18, RAD21, RAD23A, RAD23B, RAD50, RAD54L2, RAD9A, RADIL, RAET1G, RAF1, RAI1, RALBP1, RALGAPA1,
RALGAPB, RALY, RAMAC, RANBP1, RANBP10, RANBP2, RANBP3, RANGAP1, RAP1GAP, RAP1GAP2, RAPGEF1, RAPGEF2, RASAL3, RASGRP4, RAVER1, RB1, RB1CC1, RBBP4, RBBP6, RBBP8, RBL1, RBL2, RBM10, RBM12, RBM14,
RBM14-RBM4, RBM15, RBM15B, RBM17, RBM23, RBM25, RBM27, RBM3, RBM33, RBM34, RBM39, RBM5, RBM6, RBM7, RBMS2, RBMX, RC3H2, RCC2, RCOR1, RCOR3, RCSD1, REEP1, RELB, REPS1, RER1,
RERE, RETREG2, RETREG3, REV3L, RFC1, RFFL, RFTN1, RFX1, RFX7, RGCC, RGS14, RIC1, RIC8A, RIC8B, RICTOR, RIF1, RIMS2, RIOK1, RIOK2, RIPK1, RMDN3, RNF113A, RNF130, RNF139, RNF14,
RNF168, RNF169, RNF20, RNF208, RNF213, RNF214, RNF34, RNF4, RNF8, RNH1, ROBO3, ROCK1, ROCK2, RPL14, RPL18A, RPL22L1, RPL26L1, RPL31, RPL37, RPLP2, RPP30, RPP38, RPRD1B, RPS17, RPS19BP1,
RPS2, RPS3, RPS6KA3, RPS6KA5, RPS6KB1, RPS6KB2, RPS6KC1, RPS7, RPS8, RPTOR, RREB1, RRM2, RRN3, RRP12, RRP1B, RRP8, RRP9, RSBN1L, RSF1, RSL1D1, RSPO4, RTN4, RUBCN, RUNX1, RUNX1T1,
RYBP, SAAL1, SAC3D1, SACS, SAFB, SAFB2, SALL2, SAMD1, SAMD4B, SAP30, SAP30BP, SAP30L, SART1, SASH3, SASS6, SBF1, SBNO1, SCAF1, SCAF11, SCAF4, SCAMP3, SCAP, SCD, SCML2, SCRIB,
SDE2, SEC16A, SEC24B, SEC31A, SELL, SEMA4D, SENP3, SENP5, SENP7, SEPTIN1, SEPTIN2, SEPTIN5, SERBP1, SERINC1, SESN1, SETBP1, SETD1A, SETD1B, SETD2, SETMAR, SETX, SF1, SF3A1, SF3A3, SF3B1,
SF3B2, SFPQ, SFR1, SFSWAP, SG223_HUMAN, SGPL1, SGTA, SH3BGRL3, SH3BP1, SH3BP5L, SH3KBP1, SHANK3, SHC1, SHCBP1, SHKBP1, SHTN1, SIK2, SIK3, SIMC1, SIN3A, SIPA1L1, SIPA1L2, SIPA1L3, SIRPG, SIRT1,
SIRT2, SIRT3, SIT1, SIX6, SKA3, SKAP1, SKI, SLA, SLAIN2, SLAMF6, SLBP, SLC12A4, SLC12A6, SLC12A7, SLC1A4, SLC1A5, SLC22A5, SLC23A2, SLC24A1, SLC25A46, SLC26A6, SLC29A1, SLC2A1, SLC2A4, SLC35F2,
SLC38A2, SLC39A14, SLC39A3, SLC39A6, SLC3A2, SLC44A2, SLC4A1AP, SLC4A2, SLC4A7, SLC5A10, SLC6A6, SLC7A1, SLC7A6OS, SLC9A1, SLK, SLX4, SMAP2, SMARCA2, SMARCA4, SMARCA5, SMARCAD1, SMARCC1, SMARCC2, SMARCD2, SMARCE1,
SMC1A, SMC3, SMC4, SMC5, SMC6, SMCR8, SMG1, SMG6, SMG7, SMG9, SMN1, SMN2, SMNDC1, SMTN, SNAPC4, SNAPC5, SNAPIN, SND1, SNIP1, SNRK, SNRNP200, SNRNP70, SNRPA1, SNTB1, SNTB2,
SNX1, SNX15, SNX16, SNX17, SNX2, SNX29, SNX5, SON, SORBS3, SORT1, SOS1, SP100, SP110, SP3, SPAG5, SPAG9, SPAST, SPATA2, SPATS2, SPC24, SPEN, SPICE1, SPN, SPRY2, SPTAN1,
SPTBN1, SQSTM1, SRC, SRCAP, SRFBP1, SRP72, SRPK1, SRPK2, SRRM1, SRRM2, SRRT, SRSF11, SRSF2, SRSF6, SSB, SSBP1, SSBP2, SSBP3, SSBP4, SSH2, SSR1, SSRP1, SSX2IP, ST6GAL1, STAG1,
STAG2, STAM2, STARD3NL, STAT1, STAT5B, STAU2, STIL, STIM1, STK10, STK11IP, STK17B, STK3, STK38, STK39, STK4, STMN1, STPG1, STRIP1, STRN, STRN3, STRN4, STT3B, STUB1, STX10, STX6,
STX7, STXBP3, STXBP5, SUB1, SUDS3, SUGP1, SUGP2, SULT4A1, SUN2, SUPT20H, SUPT6H, SUPT7L, SURF2, SUV39H1, SUZ12, SVIL, SYDE2, SYK, SYMPK, SYNE1, SYNE2, SYNJ1, SYNJ2, SYNRG, SYTL1,
TAB1, TACC1, TACC3, TAF1, TAF15, TAF1D, TAF3, TAF4, TAF6, TAF7, TAF9B, TAGLN2, TAL1, TAMALIN, TANC2, TAOK1, TAPT1, TARDBP, TASOR, TASOR2, TBC1D1, TBC1D10A, TBC1D10B, TBC1D10C, TBC1D12,
TBC1D15, TBC1D22A, TBC1D22B, TBC1D25, TBC1D2B, TBC1D4, TBC1D5, TBC1D9B, TBCB, TCF12, TCF20, TCF3, TCOF1, TCP1, TDP1, TDRD3, TDRD7, TEC, TENM4, TENT2, TENT4B, TERF2, TERF2IP, TESPA1, TET2,
TFDP1, TFDP2, TFEB, TFG, TFIP11, TFRC, TGM3, TGS1, THEMIS, THOC5, THRAP3, THUMPD1, THY1, TIAM1, TICRR, TIMELESS, TJAP1, TJP2, TJP3, TKT, TLE1, TLE2, TLE3, TLE4, TLK1,
TLK2, TLN1, TM9SF3, TMCC1, TMED1, TMED10, TMEM131L, TMEM179B, TMEM184B, TMEM192, TMEM230, TMEM245, TMEM26, TMEM87A, TMEM87B, TMEM9, TMF1, TMIGD2, TMOD3, TMPO, TMX1, TMX2, TNFAIP3, TNFRSF8, TNIK,
TNIP1, TNPO3, TNRC18, TNRC6A, TNRC6B, TNRC6C, TOB1, TOB2, TOM1, TOM1L1, TOMM20, TOP2A, TOP2B, TOPBP1, TOPORS, TOR1AIP1, TP53BP1, TP53BP2, TP53I11, TP53RK, TPD52L2, TPI1, TPMT, TPPP, TPR,
TRAF5, TRAFD1, TRAM1, TRAPPC12, TRERF1, TRIM24, TRIM28, TRIO, TRIP11, TRIP12, TRMT112, TRMT2A, TRMT61A, TROAP, TRPT1, TSC1, TSC2, TSC22D1, TSC22D4, TSFM, TSHZ3, TSLIG2, TSR3, TTC14, TTC7A,
TTF1, TTK, TTLL12, TTLL4, TUBA1C, TUBB6, TUBGCP3, TUSC2, TWF1, TWF2, TXLNA, TXLNG, TXN2, TXNDC9, TXNL4A, TXNRD1, TYMS, U2AF2, U2SURP, UBA1, UBA5, UBAP2, UBAP2L, UBASH3A, UBE2E2,
UBE2O, UBE3A, UBE4B, UBFD1, UBL4A, UBN1, UBR1, UBR2, UBR4, UBR5, UBXN1, UBXN2B, UBXN7, UCKL1, UFD1, UGGT2, UIMC1, ULK1, UNG, UPF1, UPF3B, USO1, USP10, USP11, USP13,
USP14, USP15, USP16, USP24, USP32, USP34, USP36, USP42, USP47, USP5, USP6NL, USP8, USP9X, UTP14A, UTP18, UTP20, UTP3, UTRN, UVRAG, UVSSA, UXS1, VAMP4, VAMP5, VANGL1, VASP,
VAV3, VCP, VCPIP1, VIM, VIPAS39, VIRMA, VPS13B, VPS13C, VPS13D, VPS26B, VPS50, VRK3, VSIR, WAC, WAPL, WAS, WBP11, WDCP, WDHD1, WDR1, WDR13, WDR24, WDR3, WDR33, WDR44,
WDR55, WDR59, WDR62, WDR7, WDR70, WDR75, WDR77, WDTC1, WEE1, WIPF1, WIZ, WNK1, WNK2, WRAP53, WRN, WRNIP1, WTAP, WWOX, XKR8, XPC, XPO4, XPO6, XRCC1, XRCC4, XRCC5,
XRCC6, XRN1, XRN2, YAF2, YAP1, YBX1, YBX3, YEATS2, YIF1B, YRDC, YTHDC2, YWHAB, YWHAG, YWHAH, YWHAQ, YWHAZ, YY1, ZAP70, ZBTB20, ZBTB21, ZBTB3, ZBTB44, ZBTB5, ZBTB7A, ZBTB8A,
ZC3H11A, ZC3H13, ZC3H14, ZC3H15, ZC3H18, ZC3H4, ZC3H7B, ZC3H8, ZC3HAV1, ZC3HC1, ZCCHC24, ZCCHC8, ZCRB1, ZDHHC5, ZEB1, ZFAND2B, ZFAND5, ZFC3H1, ZFPM1, ZFR, ZFYVE16, ZFYVE19, ZHX1, ZHX3, ZKSCAN1,
ZMYM2, ZMYM5, ZMYND8, ZNF106, ZNF148, ZNF180, ZNF184, ZNF292, ZNF318, ZNF362, ZNF395, ZNF407, ZNF446, ZNF451, ZNF462, ZNF496, ZNF521, ZNF536, ZNF593, ZNF598, ZNF600, ZNF609, ZNF638, ZNF639, ZNF652,
ZNF687, ZNF7, ZNF777, ZNF830, ZNRF1, ZNRF2, ZRANB2, ZRANB3, ZYX, ZZEF1

Term: T-cell chronic lymphocytic leukemia cell
2-5% of all chronic lymphoproliferative disorders in the West, and 5-6% in the Chinese population. Large granular lymphocytes (LGLs) with the nucleus of a small lymphocyte but abundant cytoplasm and fine or coarse azurophilic granules; ultrastructural examination may reveal characteristic parallel tubular arrays; the LGLs are often >2x109/L.
Identifier: BTO:0003505
Parent terms: is a chronic lymphocytic leukemia cell
